Organism: Homo sapiens
Source: Enrichr library Rummagene transcription factors
Set type: gene sets mined from supplementary tables of open-access papers
Resource: https://rummagene.com/

Genes (43):
COX6C, EBF1, CREB3L1, CHN1, ECT2L, DNM2, DDX10, CIITA, CYLD, EGFR, DDIT3, CNOT3, CRTC3, ACKR3, CHIC2, CREBBP, DDX6, CREB1, CLTC, EIF4A2, CEBPA, DICER1, CSF3R, DEK, COL1A1,
CLP1, DDR2, CHD8, CREB3L2, CRLF2, DNER, CHCHD7, DDX5, CTNNB1, CEP76, ELF3, KLF6, DNMT3A, DDB2, CIC, CCDC6, DAXX, CHEK2

Set: PMC4501087-12967 2015 596 MOESM1 ESM.pdf-0-CDX2 CDX2
Study: PMC4501087
